Other disorders of the kidney and ureters
Homo sapiens, Enrichr library PheWeb 2019

Set type: genes mapped to variants associated with a trait
Resource: http://pheweb.sph.umich.edu/

Genes (22):
ACTL7B, ADARB2, B3GAT1, CHN1, CNTNAP5, DPH6, EFR3A, ELAVL2, FAT2, FCGBP, FLVCR1, HBQ1, OR5H1, OR5K4, PHACTR3, RORA, RP11-362K2.2, RP11-706O15.1, SH3PXD2B, SLC45A4, TMEM235, TSPAN17
